Organism: Saccharomyces cerevisiae S288C
Source: Gene Ontology annotations
Aspect: biological process
Evidence codes: IBA biological aspect of ancestor

Genes annotated directly (1):
- SAC6 (fimbrin): involved in, IBA

GO term: actin filament network formation
The assembly of a network of actin filaments; actin filaments on different axes and with differing orientations are crosslinked together to form a mesh of filaments.
Identifier: GO:0051639
Synonyms: actin gel biosynthesis; actin gel formation
Parent terms: is a actin filament organization
